Organism: Schizosaccharomyces pombe
Source: Gene Ontology annotations
Aspect: cellular component
Evidence codes: IEA electronic annotation; ISS sequence or structural similarity

Genes annotated directly (1):
- gid4 (Vid24 family vesicle protein): is active in, ISS | located in, ISS; IEA

Genes annotated directly: located in, IEA (5):
atg1803, chc1, clc1, pps1, vrg4

Genes annotated directly: located in, ISS; IEA (4):
apm3 aps3 atg9 uso1

Further genes annotated to more specific terms (97):
- SPOM_SPBC887.02 (ClC chloride channel)
- fab1 (1-phosphatidylinositol-3-phosphate 5-kinase Fab1)
- end3 (actin cortical patch component End3)
- vps24 (ESCRT-III subunit protein VPS24)
- apl5 (AP-3 adaptor complex subunit Apl5)
- dnf1 (P-type ATPase)
- sec28 (coatomer epsilon subunit protein)
- sec71 (Sec7 domain-containing protein sec71)
- vps36 (ESCRT-II subunit protein VPS36)
- ret3 (coatomer zeta subunit protein)
- apl6 (AP-3 adaptor complex subunit Apl6)
- pep12 (SNARE Pep12)
- fsv1 (SNARE Stx8)
- cnt6 (centaurin ADOP ribosylation factor GTPase-activating protein)
- apl2 (AP-1 adaptor complex beta subunit Apl2)
- sec13 (GATOR2-SEACAT complex/COPII-coated vesicle component/nuclear pore outer ring WD repeat protein Sec13)
- pep7 (FYVE tethering component Pep7)
- sec74 (guanyl-nucleotide exchange factor Sec74)
- snx3 (sorting nexin Snx3)
- vac14 (phosphatidylinositol synthesis protein)
- did2 (ESCRT III complex subunit Did2)
- ypt3 (Rab11 family GTPase Ypt3)
- rav1 (RAVE complex subunit Rav1)
- snx41 (sorting nexin Snx41)
- akr1 (palmitoyltransferase Akr1)
- sec31 (COPII-coated vesicle-associated protein Sec31)
- vps68 (sorting protein Vps68)
- sec16 (multidomain vesicle coat component Sec16)
- vta1 (Vts1 family protein)
- atg20 (sorting nexin Atg20)
- vas2 (AP-1 complex subunit sigma)
- vps38 (phophatidylinositol 3-kinase complex subunit Vps38)
- vps53 (GARP complex subunit Vps53)
- vps51 (GARP complex subunit Vps51)
- SPOM_SPAC23D3.13C (guanyl-nucleotide exchange factor)
- sec2302 (COPII cargo receptor subunit Sec23b)
- ryh1 (Rab family GTPase Ryh1)
- did4 (ESCRT-III subunit protein DID4)
- vps60 (sorting protein Vps60)
- vps55 (protein Vps55)
- SPOM_SPBC1709.03 (uncharacterized protein)
- vps32 (ESCRT-III subunit protein Vps32)
- ent1 (epsin)
- sfb3 (COPII-coated vesicle-associated protein Sfb3)
- cop1 (coatomer alpha subunit protein)
- sst4 (ESCRT 0 complex subunit sst4)
- tlg1 (SNARE protein Tgl1)
- atg24 (autophagy associated protein Atg24)
- sec21 (coatomer gamma subunit Sec21)
- pxa1 (PXA domain protein Pxa1)
- cnt5 (centaurin Cnt5)
- neo1 (flippase Neo1)
- vps28 (ESCRT-I subunit protein VPS28)
- atg1801 (WD repeat-containing protein Atg1801)
- tlg2 (SNARE protein Tlg2)
- apl1 (AP-2 adaptor complex subunit Apl1)
- sec22 (SNARE protein Sec22)
- vps5 (retromer complex subunit Vps5)
- vps1302 (lipid transfer protein)
- vma21 (vacuolar H+-ATPase assembly protein Vma21)
- bos1 (SNARE protein Bos1)
- shd1 (Sla1 family protein Shd1)
- vti1 (SNARE protein Vti1)
- sec72 (Sec7 domain-containing protein sec72)
- emp70 (EMP70 family endosomal transport protein Emp70)
- sst6 (ESCRT I complex subunit Vps23)
- vps25 (ESCRT-II subunit protein VPS25)
- pan1 (actin cortical patch component protein PanI)
- vps54 (GARP complex subunit Vps54)
- aut12 (autophagy associated protein Aut12)
- mvp1 (sorting nexin Mvp1)
- atg6 (beclin family protein)
- ypt5 (GTPase Ypt5)
- vps20 (ESCRT-III subunit protein VPS20)
- apm4 (AP-2 adaptor complex subunit Apm4)
- apm1 (AP-1 complex subunit mu)
- sec231 (COPII cargo receptor subunit Sec23a)
- sar1 (Arf family GTPase SAR1)
- apl4 (AP-1 complex subunit gamma)
- mrl1 (cation-dependent mannose-6-phosphate cargo receptor)
- dot2 (ESCRT-II subunit protein Dot2)
- cmp7 (ESCRT III complex subunit)
- ret2 (coatomer delta subunit Ret2)
- vps1301 (lipid transfer protein)
- sec26 (coatomer beta subunit Sec26)
- ent3 (ENTH/VHS domain-containing protein Ent3)
- psd3 (phosphatidylserine decarboxylase Psd3)
- sec24 (coincidence detector Sec24/Sfb2 subunit)
- SPOM_SPBC19C7.11 (ClC chloride channel)
- pib1 (ubiquitin-protein ligase E/phosphatidylinositol(3)-phosphate binding protein)
- lcb4 (sphinganine kinase)
- apl3 (AP-2 adaptor complex subunit Alp3)
- atg15 (autophagy-associated lipase Atg15)
- hse1 (ESCRT-0 subunit protein HSE1)
- sec27 (coatomer beta' subunit protein)
- vps4 (AAA family ATPase Vps4)
- aps2 (AP-2 adaptor complex subunit Aps2)

GO term: cytoplasmic vesicle membrane
The lipid bilayer surrounding a cytoplasmic vesicle.
Identifier: GO:0030659
Parent terms: is a vesicle membrane; part of cytoplasmic vesicle
Child terms with annotated genes: endosome membrane (65); transport vesicle membrane (25); Golgi-associated vesicle membrane (19); coated vesicle membrane (36); endocytic vesicle membrane (4)
